Gene list: Spleen (part 2 of 5)
Species: Homo sapiens
Database: Enrichr library Jensen TISSUES
Set type: genes or proteins expressed in a tissue or cell type
Resource: http://tissues.jensenlab.org/

Genes, continued:
CTCF, CTDNEP1, CTDP1, CTDSP1, CTDSP2, CTDSPL, CTDSPL2, CTF1, CTHRC1, CTIF, CTLA4, CTNNA1, CTNNA2, CTNNA3, CTNNAL1, CTNNB1, CTNNBIP1, CTNNBL1, CTNND1, CTNND2, CTNS, CTPS1, CTPS2, CTR9, CTRB1,
CTRB2, CTRL, CTSA, CTSB, CTSC, CTSD, CTSF, CTSG, CTSH, CTSK, CTSL, CTSS, CTSV, CTSW, CTSZ, CTTN, CTTNBP2, CTTNBP2NL, CTU1, CTU2, CTXN1, CUEDC1, CUEDC2, CUL1, CUL2,
CUL3, CUL4A, CUL4B, CUL5, CUL7, CUL9, CUTA, CUTC, CUX1, CUX2, CWC22, CWC25, CWC27, CWF19L1, CWF19L2, CX3CL1, CX3CR1, CXADR, CXCL1, CXCL10, CXCL11, CXCL12, CXCL13, CXCL14, CXCL16,
CXCL17, CXCL2, CXCL5, CXCL6, CXCL8, CXCL9, CXCR1, CXCR2, CXCR3, CXCR4, CXCR5, CXCR6, CXorf38, CXorf58, CXorf65, CXorf66, CXXC1, CXXC5, CYB561, CYB561A3, CYB561D1, CYB561D2, CYB5A, CYB5B, CYB5D1,
CYB5D2, CYB5R1, CYB5R2, CYB5R3, CYB5R4, CYB5R5, CYBA, CYBB, CYBC1, CYBRD1, CYC1, CYCS, CYFIP1, CYFIP2, CYGB, CYLD, CYP11A1, CYP1A1, CYP1B1, CYP20A1, CYP24A1, CYP26B1, CYP27A1, CYP2C8, CYP2C9,
CYP2E1, CYP2R1, CYP2S1, CYP2U1, CYP2W1, CYP39A1, CYP3A4, CYP46A1, CYP4F11, CYP4F12, CYP4F2, CYP4F22, CYP4F3, CYP4V2, CYP4Z1, CYP51A1, CYP7B1, CYP8B1, CYREN, CYRIA, CYRIB, CYS1, CYSLTR1, CYSLTR2, CYSTM1,
CYTH1, CYTH2, CYTH3, CYTH4, CYTIP, CYTL1, CYYR1, CZIB, D2HGDH, D3DNK7, D6RHG8, DAAM1, DAAM2, DAB2, DAB2IP, DACH1, DACH2, DACT1, DACT2, DACT3, DAD1, DAG1, DAGLA, DAGLB, DALRD3,
DAND5, DAP, DAP3, DAPK1, DAPK2, DAPK3, DAPL1, DAPP1, DARS1, DARS2, DAXX, DAZ2, DAZAP1, DAZAP2, DBF4, DBF4B, DBI, DBN1, DBNDD1, DBNDD2, DBNL, DBP, DBR1, DBT, DBX1,
DCAF1, DCAF10, DCAF11, DCAF12, DCAF13, DCAF15, DCAF16, DCAF17, DCAF4, DCAF4L2, DCAF5, DCAF6, DCAF7, DCAF8, DCAF8L1, DCAKD, DCBLD1, DCBLD2, DCC, DCHS1, DCK, DCLK1, DCLK2, DCLRE1A, DCLRE1B,
DCLRE1C, DCN, DCP1B, DCP2, DCPH1, DCPS, DCST1, DCSTAMP, DCT, DCTD, DCTN1, DCTN2, DCTN3, DCTN4, DCTN5, DCTN6, DCTPP1, DCUN1D1, DCUN1D2, DCUN1D3, DCUN1D4, DCUN1D5, DCXR, DDA1, DDAH1,
DDAH2, DDB1, DDB2, DDC, DDHD1, DDHD2, DDI1, DDI2, DDIAS, DDIT3, DDIT4, DDO, DDOST, DDR1, DDR2, DDRGK1, DDT, DDTL, DDX1, DDX10, DDX17, DDX18, DDX19A, DDX19B, DDX20,
DDX21, DDX23, DDX24, DDX25, DDX27, DDX28, DDX31, DDX39A, DDX39B, DDX3X, DDX3Y, DDX41, DDX42, DDX43, DDX46, DDX47, DDX49, DDX5, DDX50, DDX51, DDX52, DDX53, DDX54, DDX55, DDX56,
DDX59, DDX6, DDX60, DDX60L, DEAF1, DECR1, DECR2, DEDD, DEDD2, DEF6, DEF8, DEFA1B, DEFA3, DEFA4, DEFB108B, DEFB118, DEFB121, DEFB127, DEFB131A, DEFB133, DEGS1, DEK, DELE1, DEMA1, DENND10,
DENND1A, DENND1B, DENND1C, DENND2A, DENND2B, DENND2D, DENND3, DENND4A, DENND4B, DENND4C, DENND5A, DENND5B, DENND6A, DENND6B, DENR, DEPDC1, DEPDC1B, DEPDC5, DEPDC7, DEPP1, DEPTOR, DERA, DERL1, DERL2, DERL3,
DES, DESI1, DESI2, DET1, DEUP1, DEXI, DFFA, DFFB, DGAT1, DGAT2, DGCR2, DGCR6, DGCR6L, DGCR8, DGKA, DGKD, DGKE, DGKG, DGKH, DGKQ, DGKZ, DGLUCY, DGUOK, DHAS1, DHCR24,
DHCR7, DHDDS, DHDH, DHFR, DHFR2, DHH, DHODH, DHPS, DHRS1, DHRS11, DHRS12, DHRS13, DHRS2, DHRS3, DHRS4, DHRS4L2, DHRS7, DHRS7B, DHRS7C, DHRS9, DHRSX, DHTKD1, DHX15, DHX16, DHX29,
DHX30, DHX32, DHX33, DHX34, DHX35, DHX36, DHX37, DHX38, DHX40, DHX57, DHX58, DHX8, DHX9, DIABLO, DIAPH1, DIAPH2, DIAPH3, DICER1, DIDO1, DIMT1, DIO1, DIO3, DIP2A, DIP2B, DIP2C,
DIP2C-AS1, DIPK1A, DIPK1B, DIPK2A, DIPK2B, DIRAS1, DIRAS2, DIRAS3, DIRC3, DIS3, DIS3L, DIS3L2, DISC1, DISP1, DISP2, DIXDC1, DKC1, DKFZP666M039, DKFZP779J2370, DKK1, DKK2, DKK3, DLAT, DLC1, DLD,
DLEC1, DLEU1, DLEU2L, DLG1, DLG2, DLG3, DLG4, DLG5, DLGAP4, DLGAP5, DLL1, DLL4, DLST, DLX6, DMAC1, DMAC2, DMAC2L, DMAP1, DMBX1, DMC1, DMD, DMKN, DMP1, DMPK, DMTF1,
DMTN, DMWD, DMXL1, DMXL2, DNA2, DNAAF1, DNAAF10, DNAAF11, DNAAF2, DNAAF4, DNAAF5, DNAAF9, DNAH1, DNAH10, DNAH17, DNAH5, DNAH6, DNAH7, DNAH8, DNAI2, DNAI4, DNAJA1, DNAJA2, DNAJA3, DNAJA4,
DNAJB1, DNAJB11, DNAJB12, DNAJB14, DNAJB2, DNAJB4, DNAJB5, DNAJB6, DNAJB7, DNAJB8, DNAJB9, DNAJC1, DNAJC10, DNAJC11, DNAJC12, DNAJC13, DNAJC14, DNAJC15, DNAJC16, DNAJC17, DNAJC18, DNAJC19, DNAJC2, DNAJC21, DNAJC24,
DNAJC25, DNAJC25-GNG10, DNAJC27, DNAJC28, DNAJC3, DNAJC30, DNAJC4, DNAJC5, DNAJC5B, DNAJC5G, DNAJC6, DNAJC7, DNAJC8, DNAJC9, DNAL1, DNAL4, DNALI1, DNASE1, DNASE1L1, DNASE1L2, DNASE1L3, DNASE2, DNHD1, DNLZ, DNM1,
DNM1L, DNM2, DNM3, DNMBP, DNMT1, DNMT3A, DNMT3B, DNMT3L, DNPEP, DNPH1, DNTTIP1, DNTTIP2, DOC2A, DOC2B, DOCK1, DOCK10, DOCK11, DOCK2, DOCK4, DOCK5, DOCK6, DOCK7, DOCK8, DOCK8-AS1, DOCK9,
DOHH, DOK1, DOK2, DOK3, DOK4, DOK6, DOLK, DOLPP1, DONSON, DOP1A, DOP1B, DORIP1, DOT1L, DPAGT1, DPCD, DPEP1, DPEP2, DPF2, DPF3, DPH1, DPH2, DPH3, DPH5, DPH6, DPH7,
DPM1, DPM2, DPM3, DPP4, DPP6, DPP7, DPP8, DPP9, DPPA2, DPPA4, DPRX, DPT, DPY19L1, DPY19L2, DPY19L3, DPY19L4, DPY30, DPYD, DPYSL2, DPYSL3, DPYSL4, DQX1, DR1, DRAM1, DRAM2,
DRAP1, DRAXIN, DRC10, DRC11, DRC12, DRC2, DRC3, DRC4, DRC7, DRC8, DRC9, DRD1, DRD2, DRG1, DRG2, DRGX, DRICH1, DROSHA, DSC1, DSC2, DSCC1, DSCR4, DSE, DSEL, DSG2,
DSN1, DSP, DST, DSTN, DSTYK, DTD1, DTD2, DTHD1, DTL, DTNA, DTNB, DTNBP1, DTWD1, DTWD2, DTX1, DTX3, DTX3L, DTX4, DTYMK, DUOXA1, DUOXA2, DUS1L, DUS2, DUS3L, DUS4L,
DUSP1, DUSP10, DUSP11, DUSP12, DUSP14, DUSP16, DUSP18, DUSP19, DUSP2, DUSP22, DUSP23, DUSP28, DUSP29, DUSP3, DUSP5, DUSP6, DUSP7, DUSP8, DUT, DVL1, DVL2, DVL3, DXO, DYDC1, DYM,
DYNC1H1, DYNC1I1, DYNC1I2, DYNC1LI1, DYNC1LI2, DYNC2H1, DYNC2I1, DYNC2I2, DYNC2LI1, DYNLL1, DYNLL2, DYNLRB1, DYNLRB2, DYNLT1, DYNLT2B, DYNLT3, DYRK1A, DYRK1B, DYRK2, DYRK3, DYRK4, DYSF, DZANK1, DZIP1, DZIP1L,
DZIP3, E2F1, E2F3, E2F4, E2F5, E2F6, E2F8, E4F1, E7EMW9, E7EN36, E7ENX8, E7ER63, E9PAM4, E9PJI5, E9PPY9, EAF1, EAF2, EAPP, EARS2, EBAG9, EBF1, EBF2, EBF4, EBI3, EBNA1BP2,
EBP, EBPL, ECD, ECE1, ECEL1, ECH1, ECHDC1, ECHDC2, ECHDC3, ECHS1, ECI1, ECI2, ECM1, ECM2, ECPAS, ECRG4, ECSIT, ECT2, ECT2L, EDA, EDA2R, EDAR, EDARADD, EDC3, EDC4,
EDDM3B, EDEM1, EDEM2, EDEM3, EDF1, EDIL3, EDN1, EDN3, EDNRA, EDNRB, EDRF1, EEA1, EED, EEF1A1, EEF1A2, EEF1AKMT1, EEF1AKMT2, EEF1AKMT3, EEF1B2, EEF1D, EEF1E1, EEF2, EEF2K, EEF2KMT, EEFSEC,
EEIG1, EEIG2, EEPD1, EFCAB10, EFCAB11, EFCAB12, EFCAB13, EFCAB14, EFCAB3, EFCAB5, EFCAB6, EFCAB7, EFCC1, EFEMP1, EFEMP2, EFHC1, EFHD1, EFHD2, EFL1, EFNA1, EFNA2, EFNA4, EFNA5, EFNB1, EFNB2,
EFR3A, EFR3B, EFS, EFTUD2, EGF, EGFL7, EGFL8, EGFLAM, EGFR, EGLN1, EGLN3, EGR1, EGR2, EGR3, EGR4, EHBP1, EHBP1L1, EHD1, EHD2, EHD3, EHD4, EHHADH, EHMT1, EHMT2, EI24,
EID2, EID2B, EIF1, EIF1AD, EIF1AX, EIF1AY, EIF1B, EIF2A, EIF2AK1, EIF2AK2, EIF2AK3, EIF2AK4, EIF2B1, EIF2B2, EIF2B3, EIF2B4, EIF2B5, EIF2D, EIF2S1, EIF2S2, EIF2S3, EIF2S3B, EIF3A, EIF3B, EIF3C,
EIF3CL, EIF3D, EIF3E, EIF3F, EIF3G, EIF3H, EIF3I, EIF3J, EIF3K, EIF3L, EIF3M, EIF4A1, EIF4A2, EIF4A3, EIF4B, EIF4E, EIF4E2, EIF4E3, EIF4EBP1, EIF4EBP2, EIF4EBP3, EIF4ENIF1, EIF4G1, EIF4G2, EIF4G3,
EIF4H, EIF5, EIF5A, EIF5A2, EIF5B, EIF6, EIPR1, ELAC1, ELAC2, ELANE, ELAPOR2, ELAVL1, ELAVL4, ELF1, ELF2, ELF4, ELK1, ELK3, ELK4, ELL, ELL2, ELL3, ELMO1, ELMO2, ELMO3,
ELMOD1, ELMOD2, ELMOD3, ELN, ELOA, ELOA2, ELOB, ELOC, ELOF1, ELOVL1, ELOVL2, ELOVL5, ELOVL6, ELOVL7, ELP1, ELP2, ELP3, ELP4, ELP5, ELP6, EMB, EMC1, EMC10, EMC2, EMC3,
EMC4, EMC6, EMC7, EMC8, EMC9, EMCN, EMD, EME1, EME2, EMID1, EMILIN1, EMILIN2, EMILIN3, EML1, EML2, EML3, EML4, EML5, EML6, EMP1, EMP2, EMP3, EMSY, EMX1, EMX2,
EN1, EN2, ENAH, ENC1, ENDOD1, ENDOG, ENDOV, ENG, ENGASE, ENHO, ENKD1, ENKUR, ENO1, ENO2, ENO3, ENOPH1, ENOSF1, ENOX2, ENPEP, ENPP1, ENPP2, ENPP4, ENPP5, ENSA, ENTHD1,
ENTPD1, ENTPD2, ENTPD3, ENTPD4, ENTPD5, ENTPD6, ENTPD7, ENTPD8, ENTR1, ENTREP1, ENTREP2, ENTREP3, ENY2, EOGT, EOLA1, EOMES, EP300, EP400, EP400P1, EPAS1, EPB41, EPB41L1, EPB41L2, EPB41L3, EPB41L4A,
EPB41L4B, EPB41L5, EPC1, EPC2, EPCAM, EPCIP, EPCIP-AS1, EPDR1, EPG5, EPGN, EPHA1, EPHA2, EPHA3, EPHA4, EPHA6, EPHA7, EPHA8, EPHB1, EPHB2, EPHB3, EPHB4, EPHB6, EPHX1, EPHX2, EPHX3,
EPM2A, EPM2AIP1, EPN1, EPN2, EPN3, EPOP, EPOR, EPPK1, EPRS1, EPS15, EPS15L1, EPS8, EPS8L1, EPS8L2, EPSTI1, EPX, ERAL1, ERAP1, ERAP2, ERBB2, ERBB3, ERBB4, ERBIN, ERC1, ERC2,
ERCC1, ERCC2, ERCC3, ERCC4, ERCC5, ERCC6L, ERCC6L2, ERCC8, EREG, ERF, ERG, ERG28, ERGIC1, ERGIC2, ERGIC3, ERH, ERI1, ERI2, ERI3, ERICH1, ERICH6B, ERLEC1, ERLIN1, ERLIN2, ERMAP,
ERMARD, ERMN, ERMP1, ERN1, ERN2, ERO1A, ERO1B, ERP27, ERP29, ERP44, ERRFI1, ERV3-1, ERVFRD-1, ESAM, ESCO1, ESD, ESF1, ESM1, ESPL1, ESR1, ESR2, ESRP1, ESRP2, ESRRA, ESS2,
ESYT1, ESYT2, ETAA1, ETF1, ETFA, ETFB, ETFBKMT, ETFDH, ETFRF1, ETHE1, ETNK1, ETNK2, ETNPPL, ETS1, ETS2, ETV1, ETV3, ETV5, ETV6, ETV7, EVA1A, EVA1B, EVA1C, EVC, EVC2,
EVI2A, EVI2B, EVI5, EVI5L, EVL, EWSR1, EXD1, EXD2, EXD3, EXO1, EXO5, EXOC1, EXOC2, EXOC3, EXOC3-AS1, EXOC3L1, EXOC3L2, EXOC3L4, EXOC4, EXOC5, EXOC6, EXOC6B, EXOC7, EXOC8, EXOG,
EXOSC1, EXOSC10, EXOSC2, EXOSC3, EXOSC4, EXOSC5, EXOSC6, EXOSC7, EXOSC8, EXOSC9, EXT1, EXT2, EXTL1, EXTL2, EXTL3, EYA2, EYA3, EYA4, EYS, EZH1, EZH2, EZR, F10, F11R, F13A1,
F2, F2R, F2RL1, F2RL2, F2RL3, F2Z313, F2Z352, F2Z353, F3, F5, F5H2M6, F5H7K9, F5H898, F6X152, F7, F8, F8A1, F8A2, F8VRJ9, F8WDT6, F8WER4, F9, FAABTP, FAAH, FAAP100,
FAAP20, FAAP24, FABP1, FABP12, FABP2, FABP3, FABP4, FABP5, FABP7, FADD, FADS1, FADS2, FADS3, FADS6, FAF1, FAF2, FAH, FAHD1, FAHD2A, FAHD2B, FAIM, FAIM2, FAM107A, FAM107B, FAM110A,
FAM110B, FAM110D, FAM111A, FAM111B, FAM114A1, FAM114A2, FAM117A, FAM117B, FAM120A, FAM120A2P, FAM120AOS, FAM120B, FAM120C, FAM124A, FAM131A, FAM131B, FAM133B, FAM135A, FAM135B, FAM13A, FAM13B, FAM13C, FAM149A, FAM149B1, FAM151A,
FAM151B, FAM153A, FAM153B, FAM153CP, FAM156A, FAM157A, FAM161B, FAM162A, FAM163A, FAM167A, FAM167A-AS1, FAM168A, FAM168B, FAM169A, FAM170A, FAM170B, FAM171A1, FAM171A2, FAM171B, FAM174A, FAM174B, FAM174C, FAM177A1, FAM177B, FAM178B,
FAM180B, FAM181A, FAM182B, FAM184A, FAM184B, FAM185A, FAM186A, FAM186B, FAM187B, FAM193A, FAM193B, FAM194C, FAM199X, FAM204A, FAM209A, FAM209B, FAM20A, FAM20B, FAM20C, FAM216A, FAM216B, FAM217B, FAM219A, FAM219B, FAM21D,
FAM220A, FAM221A, FAM221B, FAM222A, FAM222B, FAM227A, FAM227B, FAM228B, FAM229B, FAM234B, FAM241A, FAM24B, FAM25G, FAM27B, FAM27C, FAM30A, FAM32A, FAM3A, FAM3B, FAM3C, FAM43A, FAM47B, FAM47E, FAM50A, FAM50B,
FAM53B, FAM53C, FAM76A, FAM76B, FAM78A, FAM78B, FAM81A, FAM86C1P, FAM89A, FAM89B, FAM8A1, FAM91A1, FAM9A, FAM9C, FAN1, FANCA, FANCB, FANCC, FANCD2, FANCE, FANCF, FANCG, FANCI, FANCL, FANCM,
FAR1, FAR2, FARP1, FARP2, FARS2, FARSA, FARSB, FAS, FASLG, FASN, FASTK, FASTKD1, FASTKD2, FASTKD3, FASTKD4, FASTKD5, FAT1, FAT3, FAT4, FAU, FAXC, FAXDC2, FBF1, FBH1, FBL,
FBLIM1, FBLN1, FBLN2, FBLN5, FBLN7, FBN1, FBN3, FBP1, FBP2, FBRS, FBRSL1, FBXL12, FBXL13, FBXL14, FBXL15, FBXL16, FBXL17, FBXL19, FBXL2, FBXL20, FBXL22, FBXL3, FBXL4, FBXL5, FBXL6,
FBXL7, FBXL8, FBXL9P, FBXO10, FBXO11, FBXO21, FBXO22, FBXO25, FBXO27, FBXO28, FBXO3, FBXO30, FBXO31, FBXO32, FBXO33, FBXO34, FBXO38, FBXO4, FBXO41, FBXO42, FBXO43, FBXO44, FBXO45, FBXO46, FBXO48,
FBXO5, FBXO6, FBXO7, FBXO8, FBXO9, FBXW10, FBXW10B, FBXW11, FBXW2, FBXW4, FBXW5, FBXW7, FBXW8, FBXW9, FCAMR, FCAR, FCER1A, FCER1G, FCER2, FCF1, FCGR1A, FCGR1BP, FCGR2A, FCGR2B, FCGR3A,
FCGR3B, FCGRT, FCHO1, FCHO2, FCHSD1, FCHSD2, FCMR, FCN1, FCN2, FCN3, FCRL1, FCRL2, FCRL3, FCRL5, FCRL6, FCRLA, FCSK, FDCSP, FDFT1, FDPS, FDX1, FDXR, FECH, FEM1A, FEM1B,
FEM1C, FEN1, FER, FER1L6, FERMT1, FERMT2, FERMT3, FERRY3, FES, FETUB, FEZ1, FEZ2, FFAR2, FFAR3, FFAR4, FGA, FGB, FGD1, FGD2, FGD3, FGD4, FGD5, FGD6, FGF1, FGF10,
FGF11, FGF12, FGF13, FGF17, FGF18, FGF19, FGF21, FGF5, FGF7, FGF9, FGFBP2, FGFBP3, FGFR1, FGFR1OP2, FGFR2, FGFR3, FGFR4, FGFRL1, FGG, FGGY, FGL1, FGL2, FGR, FH, FHDC1,
FHIP1A, FHIP1B, FHIP2A, FHIP2B, FHIT, FHL1, FHL2, FHL3, FHL5, FHOD1, FHOD3, FIBCD1, FIBIN, FIBP, FICD, FIG4, FIGN, FIGNL1, FILIP1, FILIP1L, FIMP1, FIP1L1, FIRRM, FIS1, FITM1,
FITM2, FIZ1, FJX1, FKBP10, FKBP11, FKBP14, FKBP15, FKBP1A, FKBP1B, FKBP1C, FKBP2, FKBP3, FKBP4, FKBP5, FKBP7, FKBP8, FKBP9, FKBPL, FKRP, FKSG49, FKTN, FLACC1, FLAD1, FLCN, FLI1,
FLII, FLJ00104, FLNA, FLNB, FLOT1, FLOT2, FLRT2, FLT1, FLT3, FLT3LG, FLT4, FLVCR1, FLVCR2, FLYWCH1, FLYWCH2, FMC1, FMN1, FMN2, FMNL1, FMNL2, FMNL3, FMO1, FMO3, FMO4, FMO5,
FMOD, FMR1, FN1, FN3K, FN3KRP, FNBP1, FNBP1L, FNBP4, FNDC10, FNDC3A, FNDC3B, FNDC4, FNDC7, FNDC9, FNIP1, FNIP2, FNTA, FOCAD, FOLH1, FOLR2, FOLR3, FOS, FOSB, FOSL2, FOXA3,
FOXC1, FOXD3, FOXD4, FOXD4L1, FOXD4L3, FOXD4L4, FOXD4L5, FOXD4L6, FOXJ2, FOXJ3, FOXK1, FOXK2, FOXM1, FOXN1, FOXN2, FOXN3, FOXO1, FOXO3, FOXO4, FOXP1, FOXP2, FOXP3, FOXP4, FOXQ1, FOXRED1,
FOXRED2, FOXS1, FP15737, FPGS, FPR1, FPR2, FPR3, FRA10AC1, FRAT1, FRAT2, FRG1, FRG1BP, FRG2, FRG2B, FRG2C, FRK, FRMD1, FRMD3, FRMD4A, FRMD4B, FRMD5, FRMD6, FRMD8, FRMPD1, FRMPD2,
FRMPD3, FRMPD4, FRRS1, FRS2, FRS3, FRY, FRYL, FRZB, FSAF1, FSCN1, FSD1, FSD1L, FSD2, FSIP1, FSIP2, FST, FSTL1, FSTL3, FSTL4, FSTL5, FTCD, FTH1, FTL, FTMT, FTO,
FTSJ1, FTSJ3, FUBP1, FUBP3, FUCA1, FUCA2, FUNDC1, FUNDC2, FUOM, FURIN, FUS, FUT1, FUT2, FUT3, FUT4, FUT5, FUT6, FUT7, FUT8, FUZ, FXN, FXR1, FXR2, FXYD1, FXYD2,
FXYD4, FXYD5, FXYD6, FXYD7, FYB1, FYB2, FYCO1, FYN, FYRD1, FYTTD1, FZD1, FZD10, FZD2, FZD3, FZD4, FZD5, FZD6, FZD7, FZD8, FZR1, G0S2, G2E3, G3BP1, G3BP2, G5E958,
G6PC1, G6PC3, G6PD, GAA, GAB1, GAB2, GAB3, GABARAP, GABARAPL2, GABARAPL3, GABBR1, GABPA, GABPB1, GABPB2, GABRB1, GABRB2, GABRE, GABRG3, GADD45A, GADD45B, GADD45GIP1, GAK, GAL, GAL3ST1, GAL3ST4,
GALC, GALE, GALK1, GALK2, GALM, GALNS, GALNT1, GALNT10, GALNT11, GALNT12, GALNT14, GALNT15, GALNT16, GALNT17, GALNT18, GALNT2, GALNT3, GALNT5, GALNT6, GALNT7, GALNT8, GALNTL6, GALP, GALR2, GALT,
GAMT, GAN, GANAB, GANC, GAPDH, GAPT, GAPVD1, GAR1, GAREM1, GAREM2, GARIN1B, GARIN2, GARIN5A, GARIN5B, GARIN6, GARNL3, GARRE1, GARS1, GART, GAS1, GAS2, GAS2L1, GAS2L3, GAS6, GAS7,
GAS8-AS1, GASK1B, GAST, GATA1, GATA2, GATA3, GATA4, GATA6, GATAD1, GATAD2A, GATAD2B, GATB, GATC, GATD1, GATD3, GATM, GBA1, GBA2, GBE1, GBF1, GBGT1, GBP1, GBP2, GBP3, GBP4,
GBP5, GC, GCA, GCAT, GCC1, GCC2, GCDH, GCFC2, GCH1, GCHFR, GCK, GCKR, GCLC, GCLM, GCM1, GCN1, GCNA, GCNT1, GCNT2, GCNT4, GCNT7, GCOM1, GCSAM, GCSH, GDA,
GDAP1, GDAP2, GDE1, GDF10, GDF11, GDF3, GDF5, GDF6, GDI1, GDI2, GDNF, GDPD1, GDPD2, GDPD3, GDPD5, GDPGP1, GEM, GEMIN2, GEMIN4, GEMIN5, GEMIN6, GEMIN7, GEMIN8, GEN1, GET1,
GET3, GET4, GFAP, GFER, GFI1, GFI1B, GFM1, GFM2, GFOD1, GFOD2, GFPT1, GFPT2, GFRA1, GFRA2, GFRAL, GFUS, GGA1, GGA2, GGA3, GGACT, GGCT, GGCX, GGH, GGNBP2, GGPS1,
GGT1, GGT5, GGT6, GGT7, GHDC, GHITM, GHR, GHRL, GID4, GID8, GIGYF1, GIGYF2, GIMAP1, GIMAP2, GIMAP4, GIMAP5, GIMAP6, GIMAP7, GIMAP8, GIN1, GINM1, GINS1, GINS3, GINS4, GIP,
GIPC1, GIPC2, GIPC3, GIPR, GIT1, GIT2, GJA1, GJA4, GJA5, GJB1, GJB6, GJC3, GJD3, GJD4, GK, GK2, GK5, GKAP1, GKN1, GLA, GLB1, GLB1L, GLCCI1, GLCE, GLDC,
GLDN, GLE1, GLG1, GLI2, GLI3, GLIPR1, GLIPR1L1, GLIPR1L2, GLIPR2, GLIS1, GLIS2, GLIS3, GLMN, GLMP, GLO1, GLOD4, GLOD5, GLP2R, GLRA1, GLRX, GLRX2, GLRX3, GLRX5, GLS, GLS2,
GLT1D1, GLT6D1, GLT8D1, GLT8D2, GLTP, GLUD1, GLUD2, GLUL, GLYCTK, GLYR1, GM2A, GMCL1, GMDS, GMEB1, GMEB2, GMFB, GMFG, GMIP, GMNN, GMPPA, GMPPB, GMPR, GMPR2, GMPS, GNA11,
GNA12, GNA13, GNA14, GNA15, GNAI1, GNAI2, GNAI3, GNAL, GNAO1, GNAQ, GNAS, GNAT2, GNAZ, GNB1, GNB1L, GNB2, GNB4, GNB5, GNE, GNG10, GNG11, GNG12, GNG2, GNG3, GNG5,
GNG5B, GNG7, GNGT2, GNL1, GNL2, GNL3, GNL3L, GNLY, GNPAT, GNPDA1, GNPDA2, GNPNAT1, GNPTAB, GNPTG, GNRH1, GNRHR, GNRHR2, GNS, GOLGA1, GOLGA2, GOLGA3, GOLGA4, GOLGA5, GOLGA6A, GOLGA6B,
GOLGA6C, GOLGA6D, GOLGA6L9, GOLGA7, GOLGA7B, GOLGA8A, GOLGA8B, GOLGA8K, GOLGA8N, GOLGA8O, GOLGA8Q, GOLGA8R, GOLGB1, GOLIM4, GOLM1, GOLM2, GOLPH3, GOLPH3L, GOLT1B, GON4L, GON7, GOPC, GORAB, GORASP1, GORASP2,
GOSR1, GOSR2, GOT1, GOT1L1, GOT2, GP1BA, GP6, GP9, GPAA1, GPALPP1, GPAM, GPAT2, GPAT3, GPAT4, GPATCH1, GPATCH11, GPATCH2, GPATCH2L, GPATCH3, GPATCH4, GPATCH8, GPBAR1, GPBP1, GPBP1L1, GPC1,
GPC2, GPC3, GPC4, GPC6, GPCPD1, GPD1, GPD1L, GPD2, GPER1, GPHN, GPHRB, GPI, GPIHBP1, GPKOW, GPLD1, GPM6A, GPM6B, GPN1, GPN2, GPN3, GPNMB, GPR101, GPR107, GPR108, GPR132,
GPR135, GPR137, GPR137B, GPR137C, GPR139, GPR141, GPR146, GPR15, GPR150, GPR152, GPR153, GPR155, GPR157, GPR160, GPR161, GPR17, GPR171, GPR173, GPR174, GPR176, GPR179, GPR18, GPR180, GPR183, GPR22,
GPR27, GPR3, GPR31, GPR34, GPR35, GPR37, GPR4, GPR45, GPR52, GPR55, GPR61, GPR62, GPR63, GPR65, GPR68, GPR75, GPR78, GPR82, GPR84, GPR85, GPR88, GPRASP1, GPRASP2, GPRASP3, GPRC5A,
GPRC5B, GPRC5C, GPRIN1, GPRIN2, GPRIN3, GPS1, GPS2, GPSM1, GPSM2, GPSM3, GPT, GPT2, GPX1, GPX2, GPX3, GPX4, GPX7, GPX8, GRAMD1A, GRAMD1B, GRAMD1C, GRAMD2A, GRAMD2B, GRAMD4, GRAP,
GRAP2, GRAPL, GRB10, GRB14, GRB2, GRB7, GREB1, GREB1L, GREM1, GREM2, GRHL1, GRHPR, GRIA1, GRIA2, GRIA3, GRIK1, GRIK2, GRIK3, GRIK5, GRIN1, GRIN2D, GRINA, GRIP1, GRIPAP1, GRK2,
GRK3, GRK4, GRK5, GRK6, GRM4, GRM5, GRN, GRP, GRPEL1, GRPEL2, GRSF1, GRTP1, GRWD1, GSAP, GSC2, GSDMB, GSDMC, GSDMD, GSDME, GSE1, GSG1L, GSK3A, GSK3B, GSKIP, GSN,
GSPT1, GSPT2, GSR, GSS, GSTA4, GSTCD, GSTK1, GSTM1, GSTM2, GSTM3, GSTM4, GSTM5, GSTO1, GSTO2, GSTP1, GSTT1, GSTZ1, GTF2A1, GTF2A2, GTF2B, GTF2E1, GTF2E2, GTF2F1, GTF2F2, GTF2H1,
GTF2H2, GTF2H2C, GTF2H3, GTF2H4, GTF2H5, GTF2I, GTF2IRD1, GTF2IRD2, GTF2IRD2B, GTF3A, GTF3C1, GTF3C2, GTF3C3, GTF3C4, GTF3C5, GTF3C6, GTPBP1, GTPBP10, GTPBP2, GTPBP3, GTPBP4, GTPBP6, GTPBP8, GTSE1, GTSF1,
GTSF1L, GUCA1B, GUCD1, GUCY1A1, GUCY1A2, GUCY1B1, GUCY2F, GUF1, GUK1, GULP1, GUSB, GXYLT1, GYG1, GYPA, GYPC, GYPE, GYS1, GZF1, GZMA, GZMB, GZMH, GZMK, GZMM, H0Y6Q5, H1-0,
H1-1, H1-10, H1-2, H1-3, H1-4, H1-5, H1-8, H2AC1, H2AC11, H2AC12, H2AC14, H2AC16, H2AC17, H2AC19, H2AC20, H2AC21, H2AC25, H2AC4, H2AC6, H2AC7, H2AC8, H2AJ, H2AP, H2AX, H2AZ1,
H2AZ2, H2BC1, H2BC10, H2BC11, H2BC12, H2BC13, H2BC14, H2BC15, H2BC17, H2BC18, H2BC21, H2BC26, H2BC3, H2BC4, H2BC5, H2BC7, H2BC8, H2BC9, H2BW2, H3-3A, H3-3B, H3-4, H3-5, H3BPU6, H3BQZ7,
H3C1, H3C10, H3C11, H3C12, H3C15, H3C2, H3C3, H4C1, H4C13, H4C16, H4C2, H4C3, H4C4, H4C5, H4C6, H4C7, H4C8, H4C9, H6PD, H7BYB4, H7BYR5, H7C1X1, H7C4H0, HAAO, HABP4,
HACD2, HACD3, HACD4, HACE1, HACL1, HACL2, HADH, HADHA, HADHB, HAGH, HAGHL, HAL, HAND1, HAND2, HAO1, HAP1, HAPLN3, HAPSTR1, HARBI1, HARS1, HARS2, HASPIN, HAT1, HAUS1, HAUS2,
HAUS3, HAUS4, HAUS5, HAUS6, HAUS7, HAUS8, HAVCR2, HAX1, HBA1, HBA2, HBB, HBD, HBE1, HBEGF, HBG1, HBG2, HBP1, HBS1L, HCAR1, HCAR2, HCCS, HCFC1, HCFC1R1, HCFC2, HCK,
HCLS1, HCRT, HCST, HDAC1, HDAC10, HDAC11, HDAC2, HDAC3, HDAC4, HDAC5, HDAC6, HDAC7, HDAC8, HDAC9, HDC, HDDC2, HDDC3, HDGF, HDGFL2, HDGFL3, HDHD2, HDHD3, HDHD5, HDIP1, HDLBP,
HDX, HEATR1, HEATR3, HEATR5A, HEATR5B, HEATR6, HEATR9, HEBP1, HEBP2, HECA, HECTD1, HECTD2, HECTD3, HECTD4, HECW1, HECW2, HEG1, HELB, HELLS, HELQ, HELZ, HELZ2, HEMGN, HEMK1, HEMK2,
HENMT1, HEPH, HERC1, HERC2, HERC3, HERC4, HERC5, HERC6, HERPUD1, HERPUD2, HES1, HES4, HES6, HES7, HESX1, HEXA, HEXB, HEXD, HEXIM1, HEXIM2, HEY1, HEY2, HEYL, HFE, HFM1,
HGD, HGF, HGFAC, HGH1, HGS, HGSNAT, HHAT, HHEX, HHIP, HIBADH, HIBCH, HIC1, HIC2, HID1, HIF1A, HIF1AN, HIF3A, HIGD1A, HIGD1B, HIGD1C, HIGD2A, HIGD2B, HIKESHI, HILPDA, HINFP,
HINT1, HINT2, HINT3, HIP1, HIP1R, HIPK1, HIPK2, HIPK3, HIRIP3, HIVEP1, HIVEP2, HIVEP3, HJURP, HJV, HK1, HK2, HK3, HKDC1, HLA-A, HLA-B, HLA-C, HLA-DMA, HLA-DMB, HLA-DOA, HLA-DOB,
HLA-DPA1, HLA-DPB1, HLA-DQA1, HLA-DQA2, HLA-DQB1, HLA-DRA, HLA-DRB1, HLA-DRB5, HLA-E, HLA-F, HLCS, HLF, HLTF, HLX, HM13, HMBOX1, HMBS, HMCES, HMCN1, HMG20A, HMG20B, HMGA1, HMGA2, HMGB1, HMGB2,
HMGB3, HMGCL, HMGCR, HMGCS1, HMGCS2, HMGN1, HMGN2, HMGN3, HMGN4, HMGN5, HMGXB3, HMGXB4, HMMR, HMOX1, HMOX2, HMX2, HNF4G, HNMT, HNRNPA0, HNRNPA1, HNRNPA2B1, HNRNPA3, HNRNPAB, HNRNPC, HNRNPD,
HNRNPDL, HNRNPF, HNRNPH1, HNRNPH2, HNRNPH3, HNRNPK, HNRNPL, HNRNPLL, HNRNPM, HNRNPR, HNRNPU, HNRNPUL1, HNRNPUL2, HOMER1, HOMER2, HOMER3, HOMEZ, HOOK1, HOOK2, HOOK3, HOPX, HORMAD1, HOXA1, HOXA2, HOXA3,
HOXA4, HOXA5, HOXA6, HOXA7, HOXA9, HOXB2, HOXB3, HOXB4, HOXB6, HOXB7, HOXB9, HOXC10, HOXC5, HOXC8, HOXD3, HOXD4, HOXD8, HOXD9, HP, HP1BP3, HPCAL1, HPD, HPF1, HPGD, HPGDS,
HPN, HPRT1, HPS1, HPS3, HPS4, HPS5, HPS6, HPSE, HPSE2, HPX, HRAS, HRG, HRH1, HRH2, HRK, HRNR, HROB, HS1BP3, HS2ST1, HS3ST1, HS3ST3A1, HS3ST3B1, HS3ST4, HS6ST1, HSBP1,
HSBP1L1, HSCB, HSD11B1, HSD11B1L, HSD11B2, HSD17B1, HSD17B10, HSD17B11, HSD17B12, HSD17B13, HSD17B14, HSD17B3, HSD17B4, HSD17B6, HSD17B7, HSD3B7, HSDL1, HSDL2, HSDL2-AS1, HSF1, HSF2, HSF4, HSH2D, HSP90AA1, HSP90AB1,
HSP90B1, HSPA12A, HSPA12B, HSPA13, HSPA14, HSPA1A, HSPA1L, HSPA2, HSPA4, HSPA4L, HSPA5, HSPA6, HSPA8, HSPA9, HSPB1, HSPB2, HSPB6, HSPB7, HSPB8, HSPBAP1, HSPBP1, HSPD1, HSPE1, HSPG2, HSPH1,
HTATIP2, HTATSF1, HTR1D, HTR1E, HTR1F, HTR2B, HTR2C, HTR3B, HTR3E, HTR4, HTR7, HTRA1, HTRA2, HTRA3, HTRA4, HTT, HUNK, HUS1, HUWE1, HVCN1, HYAL1, HYAL2, HYCC1, HYCC2, HYDIN,
HYI, HYKK, HYLS1, HYOU1, HYPK, I3L0A6, I3L0F6, I3L0H9, I3L2F9, IAH1, IARS1, IARS2, IBA57, IBA57-DT, IBTK, ICA1, ICA1L, ICAM1, ICAM2, ICAM3, ICAM5, ICE1, ICE2, ICMT, ICOS,
ICOSLG, ID1, ID2, ID3, ID4, IDE, IDH1, IDH2, IDH3A, IDH3B, IDH3G, IDI1, IDI2, IDNK, IDO1, IDS, IDUA, IER2, IER3, IER3IP1, IER5, IER5L, IFFO1, IFFO2, IFI16,
IFI27, IFI27L1, IFI27L2, IFI30, IFI35, IFI44, IFI44L, IFI6, IFIH1, IFIT1, IFIT1B, IFIT2, IFIT3, IFIT5, IFITM1, IFITM10, IFITM2, IFITM3, IFITM5, IFNA1, IFNAR1, IFNAR2, IFNB1, IFNGR1, IFNGR2,
IFNK, IFNLR1, IFRD1, IFRD2, IFT122, IFT140, IFT172, IFT20, IFT22, IFT25, IFT27, IFT38, IFT43, IFT46, IFT52, IFT54, IFT56, IFT57, IFT70A, IFT70B, IFT74, IFT80, IFT81, IFT88, IFTAP,
IGBP1, IGDCC3, IGDCC4, IGF1, IGF1R, IGF2, IGF2BP2, IGF2BP2-AS1, IGF2BP3, IGF2R, IGFBP1, IGFBP2, IGFBP3, IGFBP4, IGFBP5, IGFBP6, IGFBP7, IGFL2, IGFLR1, IGHMBP2, IGIP, IGLL1, IGSF1, IGSF10, IGSF21,
IGSF22, IGSF3, IGSF5, IGSF6, IGSF8, IGSF9, IGSF9B, IHH, IHO1, IK, IKBIP, IKBKB, IKBKE, IKBKG, IKZF1, IKZF2, IKZF3, IKZF4, IKZF5, IL10, IL10RA, IL10RB, IL11RA, IL12A, IL12RB1,
IL12RB2, IL13, IL13RA1, IL15, IL15RA, IL16, IL17B, IL17RA, IL17RB, IL17RC, IL17RD, IL17RE, IL18, IL18BP, IL18R1, IL18RAP, IL1A, IL1B, IL1R1, IL1R2, IL1RAP, IL1RAPL1, IL1RAPL2, IL1RN, IL20RA,
IL20RB, IL21R, IL22RA2, IL23A, IL24, IL27RA, IL2RA, IL2RB, IL2RG, IL31, IL32, IL33, IL33R, IL34, IL36A, IL36R, IL36RN, IL37, IL3RA, IL40, IL4I1, IL4R, IL5RA, IL6, IL6R,
IL6ST, IL7, IL7R, IL9R, ILDR1, ILDR2, ILF2, ILF3, ILK, ILKAP, ILRUN, IMMP1L, IMMP2L, IMMT, IMP3, IMP4, IMPA1, IMPA2, IMPACT, IMPDH1, IMPDH2, INA, INAVA, INCA1, INCENP,
INE1, INF2, ING1, ING2, ING3, ING4, ING5, INHBA, INHBB, INIP, INKA1, INKA2, INMT, INO80, INO80B, INO80C, INO80D, INO80E, INPP1, INPP4A, INPP4B, INPP5A, INPP5B, INPP5D, INPP5E
